Organism: Homo sapiens
Source: Enrichr library Azimuth 2023
Set type: marker genes of a cell type
Resource: https://azimuth.hubmapconsortium.org/

Genes (9):
- CFAP54 (cilia and flagella associated protein 54)
- CREB3L2 (cAMP responsive element binding protein 3 like 2)
- FKBP11 (FKBP prolyl isomerase 11)
- ELL2 (elongation factor for RNA polymerase II 2)
- LINC01484 (long independently transcribed non-coding RNA 1484)
- RBM47 (RNA binding motif protein 47)
- CKAP4 (cytoskeleton associated protein 4)
- LINC02362 (long independently transcribed non-coding RNA 2362)
- PRDM1 (PR/SET domain 1)

Gene list: Tonsil-L2-preMature IgM+ PC
